mmu-miR-7067-5p
Mus musculus, DIANA-TarBase v9

Targets supported by HITS-CLIP (3):
Mphosph10 Npat Stk40
